Type 1 and type 2 muscle fiber minicore regions
Homo sapiens, Human Phenotype Ontology gene annotations

Multiple small zones of sarcomeric disorganization and lack of oxidative activity (known as minicores) in type 1 and type 2 muscle fibers.

Identifier: HP:0003787
Synonyms: Type 1 and type 2 muscle fibre minicore regions
Parent terms: is a Minicore myopathy

Genes with this phenotype in their diseases (3):
- MEGF10 (multiple EGF like domains 10): congenital myopathy 10B (OMIM:620249, 3/3)
- SELENON (selenoprotein N): rigid spine muscular dystrophy 1 (OMIM:602771)
- RYR1 (ryanodine receptor 1): congenital multicore myopathy with external ophthalmoplegia (OMIM:255320)
